# mannosyl diphosphorylinositol ceramide metabolic process

Organism: Saccharomyces cerevisiae S288C
Source: Gene Ontology annotations
Aspect: biological process
Evidence codes: IBA biological aspect of ancestor; IDA direct assay; IEA electronic annotation

The chemical reactions and pathways involving mannosyl diphosphorylinositol ceramide, any lipid with a phosphodiester bridge between an inositol residue and the ceramide group which contains two phosphoryl (-P(O)=) groups and a mannose derivative.

Genes annotated directly (5):
- CSG2 (mannosylinositol phosphorylceramide synthase regulatory subunit): involved in, IDA PMID:12954640
- SUR1 (mannosylinositol phosphorylceramide synthase catalytic subunit SUR1): involved in, IDA PMID:12954640; IEA
- AUR1 (inositol phosphorylceramide synthase): involved in, IBA
- CSH1 (mannosylinositol phosphorylceramide synthase catalytic subunit CSH1): involved in, IDA PMID:12954640; IEA
- IPT1 (inositolphosphotransferase): involved in, IDA PMID:9368028; IBA

Complexes and other annotated entities (2):
- Mannosyl phosphorylinositol ceramide synthase CSH1-CSG2: involved in, IDA PMID:12954640
- Mannosyl phosphorylinositol ceramide synthase SUR1-CSG2: involved in, IDA PMID:12954640

Identifier: GO:0006676
Synonyms: M(IP)2C metabolic process; M(IP)2C metabolism; mannosyl diphosphorylinositol ceramide metabolism
Parent terms: is a GPI anchor metabolic process; is a inositol phosphoceramide metabolic process
